familial adenomatous polyposis
Mus musculus, Alliance of Genome Resources disease annotations

An intestinal disease that is characterized by predisposition to colon cancer.

Identifier: DOID:0050424
Synonyms: adenomatous colonic polyposis; adenomatous intestinal polyposis; adenomatous polyposis coli; Adenomatous Polyposis Colus; Adenomatous Polyposis of the Colon; APC
Parent terms: is a autosomal genetic disease; is a Cronkhite-Canada syndrome; is a Adenomatous Polyps; is a Hereditary Neoplastic Syndromes; is a Colorectal Neoplasms
Child terms with annotated genes: familial adenomatous polyposis 1 (2); familial adenomatous polyposis 2 (1); familial adenomatous polyposis 3 (1); familial adenomatous polyposis 4 (1); hereditary desmoid disease (1); hereditary mixed polyposis syndrome (1)
Evidence codes: IEA electronic annotation; TAS traceable author statement

Associated genes (10):
- Rnf43 (ring finger protein 43): implicated via orthology, IEA based on RNF43 (Hsa)
- Axin2 (axin 2): marker via orthology, IEA based on AXIN2 (Hsa)
- Csnk1e (casein kinase 1, epsilon): implicated via orthology, IEA based on HRR25 (Sce)
- Mutyh (mutY DNA glycosylase): implicated via orthology, IEA based on MUTYH (Hsa)
- Csnk1a1 (casein kinase 1, alpha 1): implicated via orthology, IEA based on HRR25 (Sce)
- Ihh (Indian hedgehog): marker via orthology, IEA based on IHH (Hsa)
- Plcg1 (phospholipase C, gamma 1): marker via orthology, IEA based on PLCG1 (Hsa)
- Csnk1d (casein kinase 1, delta): implicated via orthology, IEA based on HRR25 (Sce)
- Mir155 (microRNA 155): marker via orthology, IEA based on MIR155 (Hsa)
- Apc (APC, WNT signaling pathway regulator): implicated, TAS (Apc<Min>) PMID:1350108; TAS (Apc<tm1Mmt>) PMID:7753829; TAS (Apc<M1Tno>) PMID:23551873; 6 more | implicated via orthology, IEA based on Apc (Rno), apc (Dre)

Further genes annotated to more specific terms (4):
Apc2 Bmpr1a Msh3 Nthl1
